gamete generation
Sus scrofa, Gene Ontology annotations

The generation and maintenance of gametes in a multicellular organism. A gamete is a haploid reproductive cell.

Identifier: GO:0007276
Parent terms: is a multicellular organismal reproductive process; part of sexual reproduction
Child terms with annotated genes: germ cell development (170); female gamete generation (56); germ cell proliferation (1); male gamete generation (247)
Aspect: biological process
Evidence codes: IBA biological aspect of ancestor; IEA electronic annotation

Genes annotated directly (3):
- A0A287A1E6: involved in, IBA
- DDX3X (DEAD-box helicase 3 X-linked): involved in, IBA
- DDX4 (DEAD-box helicase 4): involved in, IBA

Genes annotated directly: involved in, IEA (10):
A0A480SS62 GGN MCM9 NR6A1 SPATA22 SPIN1 SPIN2B SPIN3 SPIN4 YTHDF2

Further genes annotated to more specific terms (293):
A0A287AAB7, A0A5G2RK49, A0A8W4FFN2, A0A8W4FKH5, A0A8W4FLE8, A0A8W4FQS3, ABHD2, ACRBP, ACTL9, ADAD2, ADGB, ADGRG2, AGFG1, AKAP4, ALKBH5, AR, ARMC12, ASZ1, BAG6, BBOF1, BMPR1B, BOLL, BRCA2, BRDT, BSP1,
BSPH1, BTBD18, C13H3orf62, C1H14orf39, CABS1, CABYR, CATSPER1, CATSPER2, CATSPER3, CATSPERB, CATSPERD, CATSPERE, CATSPERZ, CCDC136, CCDC146, CCDC181, CCDC28A, CCDC34, CCDC42, CCER1, CCIN, CCR6, CDYL, CEP131, CETN2,
CFAP157, CFAP20, CFAP206, CFAP43, CFAP44, CFAP54, CFAP58, CFAP61, CFAP65, CFAP91, CFAP97D1, CFTR, CHD5, CHN2, CNBD2, CRTAP, CTCFL, CYLC1, CYLC2, DAZL, DCAF13, DDX25, DEFB4A, DMC1, DMRT1,
DNAH1, DNAH12, DNAH3, DNALI1, DND1, DNMT3L, DPY19L2, DRC7, DRC9, DSP, DZIP1, EDN1, EDNRA, EFCAB9, ELSPBP1, F1RX69, FAM170A, FAM209B, FBXO47, FIGNL1, FKBP6, FNDC8, FOXA3, FOXJ2, FOXJ3,
FXR1, GABRB3, GALNTL5, GARIN1A, GJA1, GK2, GMCL1, GPX4, H1-6, HERC4, HERPUD2, HMGB2, HOATZ, HORMAD1, HROB, HSF2BP, HSF5, IFT20, IFT25, IFT81, IHO1, ING2, IQCF1, IQCN, IZUMO3,
JAG2, KAT5, KATNAL1, KCTD19, KIT, LGR4, LOC100153093, LOC100512212, LRGUK, LRRC46, LRRC8A, M1AP, MAEL, MARF1, MASTL, MCM8, MDK, MEA1, MEI4, MEIG1, MEIKIN, MEIOB, MEIOC, METTL14, MNS1,
MORC1, MOS, MYCBPAP, NANOS1, NANOS2, NANOS3, NDC80, NICOL1, NME5, NPPC, NPR2, NR0B1, NRIP1, ORC4, PABPC1L, PAFAH1B2, PAFAH1B3, PCSK4, PDCL2, PFN4, PIWIL1, PIWIL2, PIWIL3, PLD6, PLN,
PMFBP1, PNLDC1, PRM1, PRM2, PRMT7, PRODH2, PSME4, PTN, PUM1, PYGO1, RACGAP1, RARA, RBX1, RFX2, RGS2, RHBDD1, RHOA, RLN2, RNF8, ROPN1, ROPN1L, RPL10L, RSBN1, RSPH6A, SASS6,
SEC23IP, SEPTIN14, SERPINA5, SHCBP1L, SKA1, SKA2, SKA3, SLC19A2, SLC25A31, SLC26A3, SLC71A1, SNRPA1, SOD1, SOHLH2, SOX30, SOX9, SPACA1, SPACDR, SPAG17, SPATA16, SPATA20, SPATA25, SPATA32, SPATA6, SPATA6L,
SPATC1L, SPEF2, SPINK2, SPIRE1, SPIRE2, SPMAP2, SPMIP7, SPPL2C, SSMEM1, STAU2, STK33, STRA8, SUN5, SYCE3, SYCP3, TBC1D21, TCFL5, TDRD1, TDRD12, TDRD5, TDRD6, TDRD7, TDRD9, TDRKH, TDRP,
TESMIN, TEX11, TEX14, TMEM203, TMEM232, TNFAIP6, TNP1, TNP2, TOP2A, TOPAZ1, TPGS1, TRIP13, TSKS, TSSK2, TSSK3, TSSK6, TTC21A, TTLL1, TTLL3, TTLL5, TTLL8, TUBG2, TXNDC8, TYRO3, UBR2,
VDAC3, VPS54, WEE2, WT1, XRN2, ZAR1, ZAR1L, ZC3H14, ZCWPW1, ZDBF2, ZDHHC5, ZGLP1, ZMYND12, ZNF541, ZNF628, ZNF830, ZP3, ZPBP
